PMC8369484-Table 1.xlsx-Sheet 1-Supplementary Table 1 30 Significantly Up-Regulated Genes Identified By GSE14520
Homo sapiens, Enrichr library Rummagene signatures

Study: PMC8369484, GSE14520
Set type: gene sets mined from supplementary tables of open-access papers
Resource: https://rummagene.com/

Labelled up (32):
CDKN3, ASPM, PEG10, KPNA2, PTTG1, GABBR1, PCLAF, CKS2, ACSL4, LAPTM4B, GINS1, CDK1, PTTG2, TOP2A, CD24, PRC1, AKR1B10, SPINK1, PTTG3P, CCNB1, SFN, CENPF, SQLE, CCL20, NUSAP1,
AKR1B15, SULT1C2, RRM2, AFP, CAP2, ROBO1, GPC3
